flap endonuclease activity
Bos taurus, Gene Ontology annotations

Catalysis of the cleavage of a flap structure in DNA, but not other DNA structures; processes the ends of Okazaki fragments in lagging strand DNA synthesis.

Identifier: GO:0048256
Parent terms: is a DNA endonuclease activity; is a hydrolase activity, acting on ester bonds
Child terms with annotated genes: 5'-flap endonuclease activity (5); 3'-flap endonuclease activity (1)
Aspect: molecular function
Evidence codes: IEA electronic annotation

Genes annotated directly (2):
- EXO1 (exonuclease 1): enables, IEA
- FEN1 (flap structure-specific endonuclease 1): enables, IEA

Further genes annotated to more specific terms (4):
- DNA2 (DNA replication helicase/nuclease 2)
- GEN1 (GEN1 Holliday junction 5' flap endonuclease)
- MUS81 (MUS81 structure-specific endonuclease subunit)
- SLX1A (structure-specific endonuclease subunit SLX1A)
